microRNA set: phospholipid transfer activity (GO:0120014)
Species: Homo sapiens
Database: miEAA, GO Annotations indirect mature

microRNAs (75):
hsa-miR-1-3p, hsa-miR-10b-5p, hsa-miR-1224-5p, hsa-miR-124-3p, hsa-miR-1296-3p, hsa-miR-1323, hsa-miR-1468-3p, hsa-miR-193b-3p, hsa-miR-194-3p, hsa-miR-19a-3p, hsa-miR-19b-3p, hsa-miR-296-3p, hsa-miR-30a-3p, hsa-miR-30c-5p, hsa-miR-30d-3p, hsa-miR-30e-3p, hsa-miR-30e-5p, hsa-miR-3144-5p, hsa-miR-3191-3p, hsa-miR-335-5p, hsa-miR-3654, hsa-miR-3915, hsa-miR-4436a, hsa-miR-4652-5p, hsa-miR-4689,
hsa-miR-4751, hsa-miR-491-5p, hsa-miR-5000-3p, hsa-miR-5004-5p, hsa-miR-548a-3p, hsa-miR-548a-5p, hsa-miR-548ab, hsa-miR-548ad-5p, hsa-miR-548ae-5p, hsa-miR-548aj-5p, hsa-miR-548ak, hsa-miR-548am-5p, hsa-miR-548ap-5p, hsa-miR-548aq-5p, hsa-miR-548ar-3p, hsa-miR-548ar-5p, hsa-miR-548as-5p, hsa-miR-548au-5p, hsa-miR-548av-5p, hsa-miR-548aw, hsa-miR-548ay-5p, hsa-miR-548az-3p, hsa-miR-548b-5p, hsa-miR-548bb-5p, hsa-miR-548c-5p,
hsa-miR-548d-5p, hsa-miR-548e-3p, hsa-miR-548f-3p, hsa-miR-548f-5p, hsa-miR-548g-3p, hsa-miR-548g-5p, hsa-miR-548h-5p, hsa-miR-548i, hsa-miR-548j-5p, hsa-miR-548k, hsa-miR-548l, hsa-miR-548o-3p, hsa-miR-548o-5p, hsa-miR-548w, hsa-miR-548x-5p, hsa-miR-548y, hsa-miR-559, hsa-miR-571, hsa-miR-624-5p, hsa-miR-6810-5p, hsa-miR-6823-5p, hsa-miR-6847-5p, hsa-miR-6858-5p, hsa-miR-7150, hsa-miR-8054
